Bare Lymphocyte Syndrome
Homo sapiens, Harmonizome dataset DisGeNET Gene-Disease Associations

Link: https://www.disgenet.org/browser/0/1/0/C1858266
Set type: disease
Association: gene-disease associations curated from genetic association studies
Measurement: genetic association by data aggregation from genome-wide association and other genetic association studies

Genes (32):
- RFXAP (regulatory factor X associated protein)
- ANXA2 (annexin A2)
- TAPBP (TAP binding protein)
- CD3D (CD3 delta subunit of T-cell receptor complex)
- HLA-DPB1 (major histocompatibility complex, class II, DP beta 1)
- MNAT1 (MNAT1 component of CDK activating kinase)
- TAP1 (transporter 1, ATP binding cassette subfamily B member)
- ZAP70 (zeta chain of T cell receptor associated protein kinase 70)
- RFXANK (regulatory factor X associated ankyrin containing protein)
- RFX5 (regulatory factor X5)
- SEC14L2 (SEC14 like lipid binding 2)
- TFRC (transferrin receptor)
- RFX1 (regulatory factor X1)
- HLA-DQA1 (major histocompatibility complex, class II, DQ alpha 1)
- HLA-A (major histocompatibility complex, class I, A)
- JAK3 (Janus kinase 3)
- F10 (coagulation factor X)
- GPR162 (G protein-coupled receptor 162)
- NT5C3A (5'-nucleotidase, cytosolic IIIA)
- ANKRA2 (ankyrin repeat family A member 2)
- HLA-C (major histocompatibility complex, class I, C)
- IFT80 (intraflagellar transport 80)
- CIITA (class II major histocompatibility complex transactivator)
- MAPK1 (mitogen-activated protein kinase 1)
- NXF1 (nuclear RNA export factor 1)
- IL2 (interleukin 2)
- CD3E (CD3 epsilon subunit of T-cell receptor complex)
- AK2 (adenylate kinase 2)
- TAP2 (transporter 2, ATP binding cassette subfamily B member)
- USO1 (USO1 vesicle transport factor)
- FLNB (filamin B)
- B2M (beta-2-microglobulin)
